# phosphatidylinositol phosphate 5-phosphatase activity

Organism: Homo sapiens
Source: Harmonizome dataset GO Molecular Function Annotations
Set type: molecular function
Association: gene-molecular function associations from curated gene annotations
Measurement: association by literature curation

Catalysis of the removal of the 5-phosphate group of a phosphatidylinositol phosphate. (Gene Ontology, GO_0034595)

Genes (10):
FIG4, INPP5B, INPP5E, INPP5J, INPP5K, OCRL, PIKFYVE, PTPMT1, SYNJ1, SYNJ2

Link: http://amigo.geneontology.org/amigo/term/GO:0034595
